decreased efficacy of learning
Drosophila melanogaster, FlyBase phenotype annotations (phenotypic class, or the anatomical structure affected)

Phenotype that is a decrease in the efficacy of learning (GO:0007612), relative to controls. 'learning' is defined as: 'Any process in an organism in which a relatively long-lasting adaptive behavioral change occurs as the result of experience.'

Identifier: FBcv:0007531
Synonyms: impaired learning; reduced efficacy of learning
Parent terms: is a abnormal learning
Aspect: phenotypic class

Genes whose perturbation gives this phenotype (4):
- sxc (super sex combs): sxc<H537A> (adult stage) PMID:37286164; sxc<H596F> (adult stage) PMID:37286164
- rut (rutabaga): Adcy1<rut-1> (adult stage) PMID:38233464
- Tango2 (Transport and Golgi organization 2): Tango2<G517> (adult stage) PMID:36502486
- CG11109 (uncharacterized protein): Nsun6<Δ44> (adult stage) PMID:37226891
